Relations of Homo sapiens RAD9A in MSigDB transcription factor motif sets, through Pathway Commons

RAD9A has its expression controlled by ARNT; MYC; MYCN; PAX3; RFX1; SREBF1.